# hsa-miR-4771

Organism: Homo sapiens
Source: Harmonizome dataset TargetScan Predicted Nonconserved microRNA Targets
Set type: microRNA
Association: target gene-microRNA associations predicted using nonconserved miRNA seed sequences
Measurement: association by computational motif search

Genes (302):
CAPRIN1, RBM44, REG3A, FGF1, RBM10, CLRN1, CRYGC, TMX3, AOPEP, ARSD, FAIM, IGFBP7, HAUS6, LDAH, ZZZ3, GPR45, SYAP1, SHC3, CLCN4, MRPL57, NRK, NUP160, CFAP91, ODF2L, PSME4,
AVIL, S1PR3, ZNF229, CYB5D2, ZNF619, ALDH5A1, CYLC2, RPL31, PPP4R4, HMGA2, RITA1, ACAD8, SIRPB1, BCL6, CCDC34, MEIG1, NCBP2, ST6GAL1, CLGN, MYO9B, FAM110A, CFAP184, ADRA1A, SANBR, ZFP30,
CREB3L4, ZNF79, DISC1, IL4R, EPS8, LTB4R, ZCCHC17, KIR2DL2, GLYATL2, ZFYVE16, ABCC5, C18orf63, SLC37A1, MYBL1, ATP5MC3, WDR47, IL7R, LRP2, CAMSAP2, CYTIP, KIR3DL2, PTPRD, THUMPD3, SLITRK1, TTPAL,
JMY, TNS4, WWTR1, EIF1AX, FAN1, TRAF5, CPNE9, HTR7, INHBA, ERMAP, TSPO2, AFAP1L1, VSTM2B, TRIM56, TRIM68, CHSY3, DDX3Y, COBL, FBN2, KIR2DL1, OR2W5, KIR2DL3, NPLOC4, GARIN6, POTEM,
ZDHHC6, DNAH12, KRT6B, KIAA1614, ANAPC15, NWD2, ADAMTSL4, TGFB2, PEX19, CCDC149, KIR3DL3, ATP11A, SOX8, GFI1, CRB2, PLG, EXTL2, TIPRL, CKLF, SLC34A1, PINK1, SDR42E1, PAIP2, PABIR1, LRRC20,
PTPRU, SLC16A7, FAM163A, GLCE, COG3, NETO1, LINC02693, C1QC, DNM3, REM1, DIO3, LZTR1, SELENON, PIGG, PCDHAC1, DHX58, PIBF1, DRAM2, BAG2, IGF2, AKAP19, F5, RGCC, DDHD2, RALGPS2,
PRMT2, PMPCB, GOLGA5, PTGDR2, CD96, PDPN, SMIM12, SPRED2, MYLK4, SREK1IP1, ACVRL1, STX18, RYR2, SLC35E2A, SUGP2, PER2, CLDN16, CNTNAP2, ZNF235, ADORA2B, PCDHB9, RAB18, BIRC2, MREG, TAMALIN,
ADGRL4, AMER1, MLLT6, AFDN, TCP10L, ZNF575, DEF8, TMED6, SPAG16, AGPAT3, IDE, CACFD1, UTRN, HLA-DPB1, MED23, HYCC1, GOLT1B, CREBBP, CC2D2A, FMNL3, ABCD3, DMRT1, DSC2, TERF2, CNIH3,
COL4A6, ELOA, KLHDC10, TCF21, ETNK1, LINC02909, NCK2, GLTP, OTOGL, KIAA0232, SEPTIN8, ZRANB1, CABLES1, COLGALT1, ZNF250, C1QTNF8, PEX13, DDIT4L, HDAC4, ELMO3, SMC4, ZMYM4, CSGALNACT1, ATP6V0A1, PAK4,
CCDC32, KCTD1, LRPPRC, NMNAT2, RBM14, CSMD2, ITGA9, CALHM3, PELI2, CAPN1, RET, TOP2A, EFHD1, ZNF185, AMPD3, C9orf85, RBBP4, FKTN, EHD1, MRPL40, ZNF491, H3-3B, CDIP1, AIF1L, EPB41,
TRRAP, STEAP4, ITGA10, RARRES1, RD3, OR51E1, RAPGEF5, POU2F3, KIF5B, KNTC1, GINS4, C5orf24, SPSB4, JPH1, IMPACT, SYNRG, MID2, SEC22A, WDR45B, RAB8A, NT5M, TPK1, IRAG2, POM121L12, IER3IP1,
NAA30, PPP2R5C, LGI2, NRG3, SPAG8, SLC52A3, CPPED1, RNF4, PLEKHM2, EXOC5, ADAMTS17, PHF14, FAM13C, BHMT2, TOMM40L, THUMPD1, PPP2R5A, FRAS1, SPATA6, MLH3, MAPK1IP1L, KHDC4, SLC25A5, MKI67, TMEM74,
LNX1, GRIN3A

Link: http://www.targetscan.org/cgi-bin/targetscan/vert_70/targetscan.cgi?mirg=hsa-miR-4771
